retromer, tubulation complex
Dictyostelium discoideum, Gene Ontology annotations

The dimeric subcomplex of the retromer, believed to be peripherally associated with the membrane. This dimeric complex is responsible for remodeling endosomal membranes to form a tube-structure to which cargo molecules are selected for recycling. The budding yeast complex comprises Vps5p and Vps17p, and may contain multiple copies of a Vps5p/Vps17p dimer. The mammalian complex contains SNX1 or SNX2 dimerized with SNX5 or SNX6.

Identifier: GO:0030905
Synonyms: heterodimeric membrane-deforming retromer subcomplex; retromer complex, outer shell; SNX-BAR dimer
Parent terms: is a membrane protein complex; part of retromer complex
Aspect: cellular component
Evidence codes: IBA biological aspect of ancestor

Genes annotated directly (1):
- vps5 (Phox domain-containing protein): part of, IBA
